Set: regulation of protein localization to nucleus (GO:1900180)
Species: Drosophila melanogaster
Database: FlyEnrichr library GO Biological Process GeneRIF
Set type: genes linked to the term through PubMed papers that mention both

Genes (10):
Acf, ADD1, Cul3, gcl, HDAC1, Iswi, Rab11, schlank, tor, wge
